# leukoencephalopathy with vanishing white matter

Organism: Danio rerio
Source: Alliance of Genome Resources disease annotations
Evidence codes: IEA electronic annotation; TAS traceable author statement

A leukodystrophy characterized by variable neurologic features resulting from deficiency in astrocyte maturation, including progressive cerebellar ataxia, spasticity, and cognitive impairment associated with white matter lesions on brain imaging with onset from early infancy to adulthood.

Associated genes (5):
- eif2b1 (eukaryotic translation initiation factor 2B subunit alpha): implicated via orthology, IEA based on GCN3 (Sce)
- eif2b2 (eukaryotic translation initiation factor 2B subunit beta): implicated via orthology, IEA based on EIF2B2 (Hsa), GCD7 (Sce)
- eif2b3 (eukaryotic translation initiation factor 2B subunit gamma): implicated, TAS (ck156a) PMID:33517449; TAS (ck156a) PMID:33800130
- eif2b4 (eukaryotic translation initiation factor 2B subunit delta): implicated via orthology, IEA based on Eif2b4 (Mmu), GCD2 (Sce)
- eif2b5 (eukaryotic translation initiation factor 2B subunit epsilon): implicated, TAS (zc102) PMID:33300869; TAS (zc103) PMID:33300869; TAS (zc103) PMID:38352041 | implicated via orthology, IEA based on EIF2B5 (Hsa), Eif2b5 (Mmu), GCD6 (Sce)

Identifier: DOID:0060868
Synonyms: CACH; CACH/VWM; childhood ataxia with central nervous system hypomyelination; childhood ataxia with central nervous system hypomyelinization; VANISHING WHITE MATTER DISEASE; vanishing white matter leukodystrophy
Parent terms: is a autosomal recessive disease; is a leukodystrophy; is a ovarian disease; is a Leukoencephalopathies
Child terms with annotated genes: leukoencephalopathy with vanishing white matter 5 (1); leukoencephalopathy with vanishing white matter 4 (1); leukoencephalopathy with vanishing white matter 3 (1); leukoencephalopathy with vanishing white matter 2 (1); leukoencephalopathy with vanishing white matter 1 (1)
